Breast_Wang05_16genes_ER-negative
Homo sapiens, GeneSigDB

Table 3. 76-gene signature consisting of 16 genes for patients negative for oestrogen receptors (ER)

Tissue: Breast
Study organism: Human
Platform: affy_U133A
Source paper: PMID 15721472, ER-negative-16genes1

Genes (16):
PARP4P2, GAS2, COL2A1, CEP57, ZSWIM8, GABRQ, RFX7, BCL2L14, FUT5, ZNF362, AL137162.1, TNFSF10, ANAPC15, AC139099.1, ACOT11, MYH2
